# diacylglycerol metabolic process (GO:0046339)

Organism: Mus musculus
Source: miEAA, GO Annotations indirect mature

microRNAs (12):
mmu-miR-15a-5p mmu-miR-17-5p mmu-miR-1903 mmu-miR-26a-5p mmu-miR-3097-5p mmu-miR-340-5p mmu-miR-409-5p mmu-miR-466d-5p mmu-miR-466i-5p mmu-miR-466k mmu-miR-466l-5p mmu-miR-5123
